Organism: Homo sapiens
Source: ChEA3 tissue library, other lower GI
Content: genes co-expressed with the factor in samples of this tissue

Co-expressed genes (300):
BPIFA1, NR5A1, SFTPC, SERBP1P4, CYP11B1, IVL, CYP11B2, REXO1L6P, RP11-404E12.1, KRT78, SPRR2E, HNRNPRP2, MTND4P21, OR56B3P, GSG1L2, SLURP1, MTCO1P46, PPP1R26P4, CRCT1, RP11-528M18.3, RP11-564C4.4, RP11-336A10.7, MTND6P16, FRG2IP, LL22NC03-123E1.5,
SPRR3, RP11-260A9.1, SALL4P1, RP11-156G14.6, RP11-747H12.1, SPEM1, RP11-707M1.7, MTND5P29, MTND6P19, SAGE3P, PTCD2P1, WI2-2373I1.1, TBC1D3G, CTD-2014B16.1, CRNN, MTCO3P10, MSGN1, MTND4LP1, LHB, RP11-74B21.1, ATG3P1, RP11-1281K21.10, PLA2G2E, SLC9A3P2, MTCO3P27,
OR10H5, MTND1P27, RP3-477M7.6, SPRR2A, SLC35G3, RP11-74M13.3, SFTPA1, GEMIN2P2, MTND3P19, CNGA2, MTND4P6, MTND2P13, RP11-646I19.1, CYP4F36P, MTCO1P7, RP11-662I13.1, RP11-432M8.12, MTCYBP12, CYP4F9P, SFTPA2, MTND1P20, SPRR1B, DEFA11P, RPL23AP41, RP6-99M1.1,
SPATA31E2P, MTCO1P45, SFTPB, RP11-196D18.2, SSUH2, C11orf86, RP11-348M3.2, RP11-263C16.2, CDK2AP2P2, OPALIN, SERPINA12, ASB5, GEMIN8P4, POLR2KP2, RP11-644F5.15, HMGB3P11, CDRT15P10, RP1-15D7.1, SPRR2D, RP11-480G7.3, USP9YP10, LRIT1, NEU2, RP11-34H11.6, GAPDHP53,
ABHD17AP8, AC016727.3, GARIN3P1, MTND1P7, PRR20FP, RP1-281E18.1, RP1-56K13.6, RP11-292I17.1, RP11-408E5.4, RP11-485B17.9, RP11-488I4.2, RP11-492C2.1, RP11-656A10.1, RPL7AP13, RPS27AP14, RPS28P8, TSPY6P, ELL2P3, VENTXP2, LL22NC03-22A12.9, RP11-528A4.3, GRXCR1, MTND4P18, OR7A10, RP11-160C18.5,
KIF18BP1, OR11H5P, RP11-1149M3.2, TPMTP3, GAPDHP19, DGAT2L7P, KRTAP4-7, DNAJC19P4, RP11-140K17.2, AC011225.1, ZIC3, AKR7A3, SFTPA3P, MTND5P4, UBE2WP1, NDUFB2P1, LL22NC03-22A12.12, KRTAP6-1, KRT8P6, SPRR1A, MTCYBP4, TUBB8P3, KRTAP9-1, DEFB118, INS,
AP006294.2, RP11-149F8.4, RP11-163O19.11, CRIP1P4, RAET1M, MTND4P4, MTCO1P49, USP17L23, RP11-953B20.2, RP11-313I2.7, RP11-374M1.7, DUX4L35, RP11-20D14.4, MTCYBP13, IFNL3P1, C1QTNF12, OR8Q1P, RP11-179H18.8, FMO11P, MTND2P24, MTCO1P3, MTND5P31, RPL29P33, RP11-293F5.8, TMCC1P1,
SERPINB13, RP11-392L5.2, TMSB10P2, OR8G1, LTK, RP11-104D21.2, AC007347.1, CTC-535M15.1, LINC00266-2P, HMGB1P15, RP11-43P8.2, RP11-338L22.3, OSGIN1, RP11-193H5.9, KRT8P25, RP11-95P2.4, ACTG1P22, CDRT15P14, ATP5PFP1, IGKV1D-22, RP11-692E14.1, LSM3P5, RP11-293B20.2, IL36A, RP11-3K16.1,
MROH6, CIDEC, IGSF23, GHC-1077H7.2, VENTXP7, RP4-654H19.2, Z69890.1, CYP2D6, MTND2P18, SFTA3, TIGD3, AC136616.1, AC093166.4, H4C10P, TBC1D28, DEFB112, APOBEC1, AKR1B1P7, MTCO1P12, PEPD, AC092646.1, GGN, PLAAT2, CTD-2345M20.2, CYCSP55,
CASP16P, TMSB10P1, RP11-47A17.2, CBR1, MTCO3P24, MTND3P25, AC092646.2, AC103564.6, RPL12P48, TGM6, AC073325.2, EMX1, ADI1, RP11-503I22.2, PGDP1, PPP4R3C, IGLC4, NR0B2, EEPD1, ESRRAP1, CTB-113I20.1, GPRIN2, KIFC3, MTND5P17, GNG13,
RP11-331F4.4, NEU4, RP11-155G14.1, CREB3L3, PCYT2, CEACAM18, RP11-407N17.2, BAIAP2L2, AC003005.4, NHERF4, RP11-415I12.1, BEGAIN, MTCO1P18, AC087651.1, RP11-146F11.3, RAB17, RP11-809N8.5, FTLP19, ESRRA, FAM166AP1, DUX4L19, AL022237.3, ABCG5, HIP1R, FNTAP1,
SULT4A1, ZNF488, RANP5, MTCO1P53, SRMP1, RBP3, PPP1R16A, ITPKA, RP11-1084J3.1, FARSBP1, RP5-1053E7.2, CTC-661I16.2, MTND2P9, TMEM74B, CIMAP2, KRT8P38, UNC93B4, SIGLEC30P, TARDBPP1, CICP1, BPIFB3, RP11-927P21.4, MTCO2P2, ERICH4, TPM3P8

Transcription factor: NKX2-1 (NK2 homeobox 1)
